# thrombosis

Organism: Drosophila melanogaster
Source: Alliance of Genome Resources disease annotations
Evidence codes: IEA electronic annotation

A vascular disease caused by the formation of a blood clot inside a blood vessel, obstructing the flow of blood through the circulatory system.

Associated genes (43):
- Cyp9f2 (Cytochrome P450 9f2): implicated via orthology, IEA based on Tbxas1 (Rno)
- Spn47C (Serpin 47C): implicated via orthology, IEA based on SERPINC1 (Hsa)
- Cyp9f3 (Cytochrome P450 9f3): implicated via orthology, IEA based on Tbxas1 (Rno)
- Spn28Db (Serpin 28Db): implicated via orthology, IEA based on SERPINC1 (Hsa)
- CG7560 (uncharacterized protein): implicated via orthology, IEA based on MTHFR (Hsa)
- Spn53F (Serpin 53F): implicated via orthology, IEA based on SERPINC1 (Hsa)
- Spn28Dc (Serpin 28Dc): marker via orthology, IEA based on SERPINE1 (Hsa), Serpine1 (Rno) | implicated via orthology, IEA based on SERPINE1 (Hsa)
- Tg (Transglutaminase): implicated via orthology, IEA based on F13A1 (Hsa)
- Spn28Da (Serpin 28Da): implicated via orthology, IEA based on SERPINC1 (Hsa)
- ry (rosy): implicated via orthology, IEA based on Xdh (Rno)
- Spn31A (Serpin 31A): implicated via orthology, IEA based on SERPINC1 (Hsa)
- Spn42Dd (Serpin 42Dd): implicated via orthology, IEA based on SERPINC1 (Hsa)
- Spn38F (Serpin 38F): implicated via orthology, IEA based on SERPINC1 (Hsa)
- Ance-3 (Ance-3): implicated via orthology, IEA based on Ace2 (Rno)
- Spn28F (Serpin 28F): implicated via orthology, IEA based on SERPINC1 (Hsa)
- Cyp9b1 (Cytochrome P450 9b1): implicated via orthology, IEA based on Tbxas1 (Rno)
- nec (necrotic): implicated via orthology, IEA based on SERPINC1 (Hsa)
- ItgaPS4 (Integrin alphaPS4 subunit): implicated via orthology, IEA based on ITGA2 (Hsa)
- mys (myospheroid): implicated via orthology, IEA based on ITGB3 (Hsa)
- Ance (Angiotensin converting enzyme): implicated via orthology, IEA based on Ace2 (Rno)
- Spn43Aa (Serpin 43Aa): implicated via orthology, IEA based on SERPINC1 (Hsa)
- CG6788 (uncharacterized protein): implicated via orthology, IEA based on FGB (Hsa)
- Spn88Ea (Serpin 88Ea): implicated via orthology, IEA based on SERPINC1 (Hsa), Serpinc1 (Rno)
- Spn27A (Serpin 27A): implicated via orthology, IEA based on SERPINC1 (Hsa)
- Cyp9h1 (Cytochrome P450 9h1): implicated via orthology, IEA based on Tbxas1 (Rno)
- Gel (Gelsolin): implicated via orthology, IEA based on GSN (Hsa)
- Acer (Angiotensin-converting enzyme-related): implicated via orthology, IEA based on Ace2 (Rno)
- CG7497 (uncharacterized protein): implicated via orthology, IEA based on Tbxa2r (Rno)
- Spn85F (Serpin 85F): implicated via orthology, IEA based on SERPINF1 (Hsa)
- CG9593 (uncharacterized protein): implicated via orthology, IEA based on FGB (Hsa)
- Cyp9c1 (Cytochrome P450 9c1): implicated via orthology, IEA based on Tbxas1 (Rno)
- Spn88Eb (Serpin 88Eb): marker via orthology, IEA based on SERPINA5 (Hsa) | implicated via orthology, IEA based on SERPINC1 (Hsa), Serpinc1 (Rno)
- Pi3K92E (Phosphatidylinositol 3-kinase 92E): implicated via orthology, IEA based on Pik3cb (Rno)
- Spn28B (Serpin 28B): implicated via orthology, IEA based on SERPINC1 (Hsa)
- Hasp (Hig-anchoring scaffold protein): implicated via orthology, IEA based on Apoh (Rno)
- CG43366 (uncharacterized protein): implicated via orthology, IEA based on SERPINF1 (Hsa)
- Nos (Nitric oxide synthase): implicated via orthology, IEA based on NOS3 (Hsa)
- scb (scab): implicated via orthology, IEA based on ITGA2 (Hsa)
- qua (quail): implicated via orthology, IEA based on GSN (Hsa)
- fw (furrowed): implicated via orthology, IEA based on Apoh (Rno)
- Cyp9b2 (Cytochrome P450 9b2): implicated via orthology, IEA based on Tbxas1 (Rno)
- hop (hopscotch): implicated via orthology, IEA based on JAK2 (Hsa), Jak2 (Rno)
- sima (similar): marker via orthology, IEA based on Hif1a (Rno)

Further genes annotated to more specific terms (14):
CG34355, CG9701, Drip, Eglp1, Eglp2, Eglp3, Eglp4, Gpxl, InR, Irk3, knk, Prip, Spn42Dc, Spn55B

Identifier: DOID:0060903
Synonyms: Blood Clot; Blood Clots; Thromboses; Thrombus
Parent terms: is a vascular disease; is a Embolism and Thrombosis
Child terms with annotated genes: heparin cofactor II deficiency (2); Venous Thrombosis (30); Intracranial Embolism and Thrombosis (4)
